Phenotype: normal growth on TPCK
Species: Schizosaccharomyces pombe
Database: PomBase single-locus phenotype annotations
Description: A phenotype in which vegetative cell population growth is normal (i.e. indistinguishable from wild type) in a medium containing N-tosyl-L-phenylalanyl chloromethyl ketone (TPCK).
Identifier: FYPO:0002081
Synonyms: normal cell population growth in presence of TPCK; normal cell population growth on N-tosyl-L-phenylalanyl chloromethyl ketone; normal cell population growth on TPCK; normal vegetative cell population growth on TPCK
Parent terms: is a normal vegetative cell population growth

Genes whose perturbation gives this phenotype (3):
- rpt2 (proteasome regulatory particle base subunit RPT2): rpt2+ (wild_type, Overexpression, cell growth assay) PMID:12553909
- mts4 (proteasome regulatory particle base subunit RPN1): mts4+ (wild_type, Overexpression, cell growth assay) PMID:12553909
- rpn11 (proteasome regulatory particle lid subunit RPN11): rpn11+ (wild_type, Overexpression, cell growth assay) PMID:12553909
